oculoauriculovertebral spectrum with radial defects
Homo sapiens, GenCC gene-disease validity submissions

Identifier: MONDO:0007712

Genes (1):
- MYT1 (myelin transcription factor 1): strong (autosomal dominant, PanelApp Australia) PMID:27358179 PMID:28612832
